Organism: Drosophila melanogaster
Source: Gene Ontology annotations
Aspect: biological process
Evidence codes: IDA direct assay; IGI genetic interaction; IMP mutant phenotype

Genes annotated directly (18):
- Actbeta (Activin-beta): involved in, IMP PMID:18820452
- dachs (dachs): involved in, IMP PMID:21666802
- Desat1 (Desaturase 1): involved in, IMP PMID:23608455
- dpp (decapentaplegic): involved in, IMP PMID:29719260
- ebi (ebi): involved in, IGI with aos PMID:22041576; IGI with Pi3K92E PMID:22041576; IMP PMID:22041576
- Egfr (Epidermal growth factor receptor): involved in, IMP PMID:29719260
- jub (Ajuba LIM protein): involved in, IMP PMID:21666802
- Myc (Myc): involved in, IMP PMID:23608455
- pcm (pacman): involved in, IMP PMID:25836675
- Pi3K92E (Phosphatidylinositol 3-kinase 92E): involved in, IMP PMID:17041587; IMP PMID:29719260; IMP PMID:8978685
- pnut (peanut): involved in, IMP PMID:29719260
- Smox (Smad on X): involved in, IMP PMID:18820452
- ssp (sunspot): involved in, IMP PMID:20430750
- vito (viriato): involved in, IMP PMID:21177347
- Wbp2 (WW domain binding protein 2): involved in, IGI with wts PMID:21311569; IMP PMID:21311569
- wg (wingless): involved in, IMP PMID:29719260
- yki (yorkie): involved in, IMP PMID:26117838; IMP PMID:28528906; IMP PMID:29719260; IDA PMID:30032991
- Zyx (Zyxin): involved in, IMP PMID:21666802

GO term: positive regulation of imaginal disc growth
Any process that activates or increases the frequency, rate or extent of imaginal disc growth.
Identifier: GO:0045572
Synonyms: up regulation of imaginal disc growth; up-regulation of imaginal disc growth; upregulation of imaginal disc growth
Parent terms: is a regulation of imaginal disc growth; is a positive regulation of developmental growth
Regulates: positively regulates imaginal disc growth
